Organism: Homo sapiens
Source: Human Phenotype Ontology gene annotations

Genes with this phenotype in their diseases (147):
- ABCA4 (ATP binding cassette subfamily A member 4): Retinitis pigmentosa (ORPHA:791, very frequent); Cone rod dystrophy (ORPHA:1872, frequent); retinitis pigmentosa 19 (OMIM:601718)
- ADAM9 (ADAM metallopeptidase domain 9): Cone rod dystrophy (ORPHA:1872, frequent)
- AGBL5 (AGBL carboxypeptidase 5): Retinitis pigmentosa (ORPHA:791, very frequent); retinitis pigmentosa 75 (OMIM:617023, 3/3)
- AHI1 (Abelson helper integration site 1): Retinitis pigmentosa (ORPHA:791, very frequent)
- AHR (aryl hydrocarbon receptor): Retinitis pigmentosa (ORPHA:791, very frequent)
- AIPL1 (AIP like 1 HSP90 co-chaperone): Cone rod dystrophy (ORPHA:1872, frequent)
- ALMS1 (ALMS1 centrosome and basal body associated protein): Severe early-childhood-onset retinal dystrophy (ORPHA:364055, frequent)
- ARHGEF18 (Rho/Rac guanine nucleotide exchange factor 18): Retinitis pigmentosa (ORPHA:791, very frequent)
- ARL2BP (ARF like GTPase 2 binding protein): Retinitis pigmentosa (ORPHA:791, very frequent)
- ARL3 (ARF like GTPase 3): Retinitis pigmentosa (ORPHA:791, very frequent); retinitis pigmentosa 83 (OMIM:618173, 12/12)
- ARL6 (ARF like GTPase 6): Retinitis pigmentosa (ORPHA:791, very frequent); Bardet-Biedl syndrome 1 (OMIM:209900, 3/3)
- ARSG (arylsulfatase G): Usher syndrome, type 4 (OMIM:618144, 6/6)
- ATF6 (activating transcription factor 6): Cone rod dystrophy (ORPHA:1872, frequent)
- BBS1 (Bardet-Biedl syndrome 1): Retinitis pigmentosa (ORPHA:791, very frequent); Bardet-Biedl syndrome 1 (OMIM:209900, 3/3)
- BBS2 (Bardet-Biedl syndrome 2): Retinitis pigmentosa (ORPHA:791, very frequent)
- BBS5 (Bardet-Biedl syndrome 5): Bardet-Biedl syndrome 5 (OMIM:615983, 1/2)
- BBS9 (Bardet-Biedl syndrome 9): Bardet-Biedl syndrome 9 (OMIM:615986, 1/1)
- BEST1 (bestrophin 1): Retinitis pigmentosa (ORPHA:791, very frequent)
- CA4 (carbonic anhydrase 4): Retinitis pigmentosa (ORPHA:791, very frequent)
- CABP4 (calcium binding protein 4): Severe early-childhood-onset retinal dystrophy (ORPHA:364055, frequent)
- CACNA1F (calcium voltage-gated channel subunit alpha1 F): Cone rod dystrophy (ORPHA:1872, frequent)
- CACNA2D4 (calcium voltage-gated channel auxiliary subunit alpha2delta 4): Cone rod dystrophy (ORPHA:1872, frequent)
- CC2D2A (coiled-coil and C2 domain containing 2A): Retinitis pigmentosa (ORPHA:791, very frequent)
- CCDC28B (coiled-coil domain containing 28B): Bardet-Biedl syndrome 1 (OMIM:209900, 3/3)
- CDHR1 (cadherin related family member 1): Retinitis pigmentosa (ORPHA:791, very frequent); Cone rod dystrophy (ORPHA:1872, frequent)
- CERKL (CERK like autophagy regulator): Retinitis pigmentosa (ORPHA:791, very frequent)
- CFAP20 (cilia and flagella associated protein 20): Retinitis pigmentosa (ORPHA:791, very frequent); retinitis pigmentosa 107 (OMIM:621587, 6/6)
- CFAP410 (cilia and flagella associated protein 410): Retinal Dystrophy with or without Macular Staphyloma (OMIM:617547, 2/3); Cone rod dystrophy (ORPHA:1872, frequent)
- CFAP418 (cilia and flagella associated protein 418): Retinitis pigmentosa (ORPHA:791, very frequent); cone-rod dystrophy 16 (OMIM:614500, 2/6); Cone rod dystrophy (ORPHA:1872, frequent)
- CHM (CHM Rab escort protein): choroideremia (OMIM:303100, 3/6)
- CLCC1 (chloride channel CLIC like 1): retinitis pigmentosa 32 (OMIM:609913)
- CLN3 (CLN3 lysosomal/endosomal transmembrane protein, battenin): retinitis pigmentosa 101 (OMIM:621548, 5/5)
- CLRN1 (clarin 1): retinitis pigmentosa 61 (OMIM:614180); Retinitis pigmentosa (ORPHA:791, very frequent)
- CNGA1 (cyclic nucleotide gated channel subunit alpha 1): Retinitis pigmentosa (ORPHA:791, very frequent); retinitis pigmentosa 49 (OMIM:613756, 7/7)
- CNGA3 (cyclic nucleotide gated channel subunit alpha 3): Cone rod dystrophy (ORPHA:1872, frequent)
- CNGB1 (cyclic nucleotide gated channel subunit beta 1): Retinitis pigmentosa (ORPHA:791, very frequent); retinitis pigmentosa 45 (OMIM:613767, 1/1)
- CNNM4 (cyclin and CBS domain divalent metal cation transport mediator 4): Jalili syndrome (OMIM:217080, 1/6)
- COQ8B (coenzyme Q8B): Retinitis pigmentosa (ORPHA:791, very frequent)
- CRB1 (crumbs cell polarity complex component 1): Retinitis pigmentosa (ORPHA:791, very frequent); pigmented paravenous retinochoroidal atrophy (OMIM:172870); retinitis pigmentosa 12 (OMIM:600105, 5/6)
- CRX (cone-rod homeobox): Retinitis pigmentosa (ORPHA:791, very frequent); Cone rod dystrophy (ORPHA:1872, frequent); cone-rod dystrophy 2 (OMIM:120970, 1/1)
- DHDDS (dehydrodolichyl diphosphate synthase subunit): Retinitis pigmentosa (ORPHA:791, very frequent)
- DHX38 (DEAH-box helicase 38): Retinitis pigmentosa (ORPHA:791, very frequent); retinitis pigmentosa 84 (OMIM:618220, 1/1)
- DRAM2 (DNA damage regulated autophagy modulator 2): Cone rod dystrophy (ORPHA:1872, frequent)
- EYS (EGF-like photoreceptor maintenance factor): Retinitis pigmentosa (ORPHA:791, very frequent); retinitis pigmentosa 25 (OMIM:602772)
- FAM161A (FAM161 centrosomal protein A): Retinitis pigmentosa (ORPHA:791, very frequent); retinitis pigmentosa 28 (OMIM:606068)
- FLVCR1 (FLVCR choline and heme transporter 1): Posterior column ataxia-retinitis pigmentosa syndrome (ORPHA:88628, frequent); posterior column ataxia-retinitis pigmentosa syndrome (OMIM:609033)
- FSCN2 (fascin actin-bundling protein 2, retinal): Retinitis pigmentosa (ORPHA:791, very frequent); retinitis pigmentosa 30 (OMIM:607921)
- FSD1L (fibronectin type III and SPRY domain containing 1 like): Retinitis pigmentosa (ORPHA:791, very frequent); Cone rod dystrophy (ORPHA:1872, frequent); Retinitis pigmentosa 109 (OMIM:621656, 1/6)
- GRM6 (glutamate metabotropic receptor 6): congenital stationary night blindness 1B (OMIM:257270, 1/2)
- GUCA1A (guanylate cyclase activator 1A): Cone rod dystrophy (ORPHA:1872, frequent)
- GUCA1B (guanylate cyclase activator 1B): Retinitis pigmentosa (ORPHA:791, very frequent)
- GUCY2D (guanylate cyclase 2D, retinal): cone-rod dystrophy 6 (OMIM:601777, 3/6); Cone rod dystrophy (ORPHA:1872, frequent)
- HGSNAT (heparan-alpha-glucosaminide N-acetyltransferase): Retinitis pigmentosa (ORPHA:791, very frequent); retinitis pigmentosa 73 (OMIM:616544, 2/6)
- HK1 (hexokinase 1): retinitis pigmentosa 79 (OMIM:617460)
- HKDC1 (hexokinase domain containing 1): Retinitis pigmentosa (ORPHA:791, very frequent)
- IDH3A (isocitrate dehydrogenase (NAD(+)) 3 catalytic subunit alpha): Retinitis pigmentosa (ORPHA:791, very frequent); retinitis pigmentosa 90 (OMIM:619007, 2/7)
- IDH3B (isocitrate dehydrogenase (NAD(+)) 3 non-catalytic subunit beta): Retinitis pigmentosa (ORPHA:791, very frequent)
- IDH3G (isocitrate dehydrogenase (NAD(+)) 3 non-catalytic subunit gamma): retinitis pigmentosa 99 (OMIM:301148, 4/4)
- IFT140 (intraflagellar transport 140): Retinitis pigmentosa (ORPHA:791, very frequent); retinitis pigmentosa 80 (OMIM:617781, 1/1)
- IFT172 (intraflagellar transport 172): Retinitis pigmentosa (ORPHA:791, very frequent)
- IFT43 (intraflagellar transport 43): Retinitis pigmentosa (ORPHA:791, very frequent); retinitis pigmentosa 81 (OMIM:617871, 4/4)
- IFT88 (intraflagellar transport 88): Retinitis pigmentosa (ORPHA:791, very frequent)
- IMPDH1 (inosine monophosphate dehydrogenase 1): Retinitis pigmentosa (ORPHA:791, very frequent); retinitis pigmentosa 10 (OMIM:180105, 1/1)
- IMPG1 (interphotoreceptor matrix proteoglycan 1): Retinitis pigmentosa (ORPHA:791, very frequent)
- IMPG2 (interphotoreceptor matrix proteoglycan 2): Retinitis pigmentosa (ORPHA:791, very frequent); retinitis pigmentosa 56 (OMIM:613581, 11/12)
- KCNJ13 (potassium inwardly rectifying channel subfamily J member 13): Severe early-childhood-onset retinal dystrophy (ORPHA:364055, frequent)
- KIAA1549 (KIAA1549): Retinitis pigmentosa (ORPHA:791, very frequent); retinitis pigmentosa 86 (OMIM:618613, 3/3)
- KIZ (kizuna centrosomal protein): Retinitis pigmentosa (ORPHA:791, very frequent)
- KLHL7 (kelch like family member 7): Retinitis pigmentosa (ORPHA:791, very frequent)
- LCA5 (lebercilin LCA5): Severe early-childhood-onset retinal dystrophy (ORPHA:364055, frequent)
- LRAT (lecithin retinol acyltransferase): Retinitis pigmentosa (ORPHA:791, very frequent); Severe early-childhood-onset retinal dystrophy (ORPHA:364055, frequent)
- LZTFL1 (leucine zipper transcription factor like 1): Bardet-Biedl syndrome 17 (OMIM:615994, 1/2)
- MAK (male germ cell associated kinase): Retinitis pigmentosa (ORPHA:791, very frequent); retinitis pigmentosa 62 (OMIM:614181, 3/4)
- MERTK (MER proto-oncogene, tyrosine kinase): Retinitis pigmentosa (ORPHA:791, very frequent)
- MFRP (membrane frizzled-related protein): isolated microphthalmia 5 (OMIM:611040, 4/4)
- MFSD8 (major facilitator superfamily domain containing 8): Cone rod dystrophy (ORPHA:1872, frequent)
- MKS1 (MKS transition zone complex subunit 1): Bardet-Biedl syndrome 13 (OMIM:615990, 1/1)
- NEK2 (NIMA related kinase 2): Retinitis pigmentosa (ORPHA:791, very frequent)
- NMNAT1 (nicotinamide nucleotide adenylyltransferase 1): Cone rod dystrophy (ORPHA:1872, frequent); Leber congenital amaurosis 9 (OMIM:608553, 1/11)
- NR2E3 (nuclear receptor subfamily 2 group E member 3): Retinitis pigmentosa (ORPHA:791, very frequent)
- NRL (neural retina leucine zipper): Retinitis pigmentosa (ORPHA:791, very frequent); retinitis pigmentosa 27 (OMIM:613750, 2/5)
- OFD1 (OFD1 centriole and centriolar satellite protein): Retinitis pigmentosa (ORPHA:791, very frequent)
- OPN1LW (opsin 1, long wave sensitive): Cone rod dystrophy (ORPHA:1872, frequent)
- OPN1MW (opsin 1, medium wave sensitive): Cone rod dystrophy (ORPHA:1872, frequent)
- OTX2 (orthodenticle homeobox 2): Severe early-childhood-onset retinal dystrophy (ORPHA:364055, frequent)
- PCARE (photoreceptor cilium actin regulator): Retinitis pigmentosa (ORPHA:791, very frequent); retinitis pigmentosa 54 (OMIM:613428)
- PDE6A (phosphodiesterase 6A): Retinitis pigmentosa (ORPHA:791, very frequent); retinitis pigmentosa 43 (OMIM:613810, 4/4)
- PDE6B (phosphodiesterase 6B): Retinitis pigmentosa (ORPHA:791, very frequent); retinitis pigmentosa 40 (OMIM:613801, 7/7)
- PDE6G (phosphodiesterase 6G): Retinitis pigmentosa (ORPHA:791, very frequent); retinitis pigmentosa 57 (OMIM:613582)
- PISD (phosphatidylserine decarboxylase): Liberfarb syndrome (OMIM:618889)
- PITPNM3 (PITPNM family member 3): Cone rod dystrophy (ORPHA:1872, frequent)
- POC1B (POC1 centriolar protein B): Cone rod dystrophy (ORPHA:1872, frequent); cone-rod dystrophy 20 (OMIM:615973, 2/4)
- POMGNT1 (protein O-linked mannose N-acetylglucosaminyltransferase 1 (beta 1,2-)): Retinitis pigmentosa (ORPHA:791, very frequent); retinitis pigmentosa 76 (OMIM:617123, 2/4)
- PRCD (photoreceptor disc component): Retinitis pigmentosa (ORPHA:791, very frequent); retinitis pigmentosa 36 (OMIM:610599)
- PROM1 (prominin 1): Retinitis pigmentosa (ORPHA:791, very frequent); retinitis pigmentosa 41 (OMIM:612095, 6/6); Cone rod dystrophy (ORPHA:1872, frequent)
- PRPF3 (pre-mRNA processing factor 3): Retinitis pigmentosa (ORPHA:791, very frequent)
- PRPF31 (pre-mRNA processing factor 31): retinitis pigmentosa 11 (OMIM:600138); Retinitis pigmentosa (ORPHA:791, very frequent)
- PRPF4 (pre-mRNA splicing tri-snRNP complex factor PRPF4): Retinitis pigmentosa (ORPHA:791, very frequent)
- PRPF6 (pre-mRNA processing factor 6): Retinitis pigmentosa (ORPHA:791, very frequent); retinitis pigmentosa 60 (OMIM:613983, 1/1)
- PRPF8 (pre-mRNA processing factor 8): retinitis pigmentosa 13 (OMIM:600059); Retinitis pigmentosa (ORPHA:791, very frequent)
- PRPH2 (peripherin 2): Retinitis pigmentosa (ORPHA:791, very frequent); Severe early-childhood-onset retinal dystrophy (ORPHA:364055, frequent); Cone rod dystrophy (ORPHA:1872, frequent)
- RAB28 (RAB28, member RAS oncogene family): Cone rod dystrophy (ORPHA:1872, frequent)
- RAX2 (retina and anterior neural fold homeobox 2): retinitis pigmentosa 95 (OMIM:620102, 4/6); Cone rod dystrophy (ORPHA:1872, frequent)
- RBP3 (retinol binding protein 3): Retinitis pigmentosa (ORPHA:791, very frequent); retinitis pigmentosa 66 (OMIM:615233, 2/2)
- RDH11 (retinol dehydrogenase 11): retinitis pigmentosa-juvenile cataract-short stature-intellectual disability syndrome (OMIM:616108, 3/3)
- RDH12 (retinol dehydrogenase 12): Retinitis pigmentosa (ORPHA:791, very frequent); Leber congenital amaurosis 13 (OMIM:612712)
- REEP6 (receptor accessory protein 6): Retinitis pigmentosa (ORPHA:791, very frequent); retinitis pigmentosa 77 (OMIM:617304, 3/5)
- RGR (retinal G protein coupled receptor): Retinitis pigmentosa (ORPHA:791, very frequent)
- RHO (rhodopsin): Retinitis pigmentosa (ORPHA:791, very frequent); retinitis pigmentosa 4 (OMIM:613731, 2/2); congenital stationary night blindness autosomal dominant 1 (OMIM:610445)
- RIMS1 (regulating synaptic membrane exocytosis 1): Cone rod dystrophy (ORPHA:1872, frequent)
- RLBP1 (retinaldehyde binding protein 1): Retinitis pigmentosa (ORPHA:791, very frequent); Bothnia retinal dystrophy (ORPHA:85128)
- RNU4-2 (RNA, U4 small nuclear 2): Retinitis pigmentosa (ORPHA:791, very frequent)
- RNU6-1 (RNA, U6 small nuclear 1): Retinitis pigmentosa (ORPHA:791, very frequent)
- RNU6-2 (RNA, U6 small nuclear 2): Retinitis pigmentosa (ORPHA:791, very frequent)
- RNU6-8 (RNA, U6 small nuclear 8): Retinitis pigmentosa (ORPHA:791, very frequent)
- RNU6-9 (RNA, U6 small nuclear 9): Retinitis pigmentosa (ORPHA:791, very frequent)
- ROM1 (retinal outer segment membrane protein 1): Retinitis pigmentosa (ORPHA:791, very frequent)
- RP1 (RP1 axonemal microtubule associated): Retinitis pigmentosa (ORPHA:791, very frequent); retinitis pigmentosa 1 (OMIM:180100, 1/1)
- RP1L1 (RP1 like 1): Retinitis pigmentosa (ORPHA:791, very frequent); retinitis pigmentosa 88 (OMIM:618826, 3/3)
- RP2 (RP2 activator of ARL3 GTPase): Retinitis pigmentosa (ORPHA:791, very frequent)
- RP9 (RP9 pre-mRNA splicing factor): Retinitis pigmentosa (ORPHA:791, very frequent); retinitis pigmentosa 9 (OMIM:180104)
- RPE65 (retinoid isomerohydrolase RPE65): Retinitis pigmentosa (ORPHA:791, very frequent); Severe early-childhood-onset retinal dystrophy (ORPHA:364055, frequent); retinitis pigmentosa 87 with choroidal involvement (OMIM:618697)
- RPGR (retinitis pigmentosa GTPase regulator): Retinitis pigmentosa (ORPHA:791, very frequent); Cone rod dystrophy (ORPHA:1872, frequent); retinitis pigmentosa 3 (OMIM:300029, 9/9)
- RPGRIP1 (RPGR interacting protein 1): Cone rod dystrophy (ORPHA:1872, frequent); Leber congenital amaurosis 6 (OMIM:613826, 7/22); cone-rod dystrophy 13 (OMIM:608194, 7/13)
- RRM2B (ribonucleotide reductase regulatory TP53 inducible subunit M2B): Rod-Cone Dystrophy, Sensorineural Deafness, and Fanconi-Type Renal Dysfunction (OMIM:268315, 1/6)
- SAG (S-antigen visual arrestin): Retinitis pigmentosa (ORPHA:791, very frequent); retinitis pigmentosa 96 (OMIM:620228, 1/1)
- SAXO6 (stabilizer of axonemal microtubules 6): Retinitis pigmentosa (ORPHA:791, very frequent)
- SCAPER (S-phase cyclin A associated protein in the ER): Retinitis pigmentosa (ORPHA:791, very frequent); intellectual developmental disorder and retinitis pigmentosa; IDDRP (OMIM:618195, 4/4)
- SEMA4A (semaphorin 4A): Retinitis pigmentosa (ORPHA:791, very frequent); Cone rod dystrophy (ORPHA:1872, frequent); cone-rod dystrophy 10 (OMIM:610283)
- SLC7A14 (solute carrier family 7 member 14): Retinitis pigmentosa (ORPHA:791, very frequent); retinitis pigmentosa 68 (OMIM:615725, 1/1)
- SNRNP200 (small nuclear ribonucleoprotein U5 subunit 200): Retinitis pigmentosa (ORPHA:791, very frequent); retinitis pigmentosa 33 (OMIM:610359)
- SPATA7 (spermatogenesis associated 7): Retinitis pigmentosa (ORPHA:791, very frequent); Severe early-childhood-onset retinal dystrophy (ORPHA:364055, frequent)
- TBC1D32 (TBC1 domain family member 32): retinitis pigmentosa 100 (OMIM:621280, 2/2)
- TLCD3B (TLC domain containing 3B): Cone rod dystrophy (ORPHA:1872, frequent)
- TMEM216 (transmembrane protein 216): Retinitis pigmentosa (ORPHA:791, very frequent)
- TOPORS (TOP1 binding arginine/serine rich protein, E3 ubiquitin ligase): Retinitis pigmentosa (ORPHA:791, very frequent)
- TRNT1 (tRNA nucleotidyl transferase 1): retinitis pigmentosa and erythrocytic microcytosis (OMIM:616959, 1/3)
- TTC8 (tetratricopeptide repeat domain 8): Retinitis pigmentosa (ORPHA:791, very frequent); retinitis pigmentosa 51 (OMIM:613464, 4/4)
- TTLL5 (tubulin tyrosine ligase like 5): Cone rod dystrophy (ORPHA:1872, frequent)
- TUB (TUB bipartite transcription factor): Retinitis pigmentosa (ORPHA:791, very frequent)
- TULP1 (TUB like protein 1): retinitis pigmentosa 14 (OMIM:600132); Retinitis pigmentosa (ORPHA:791, very frequent)
- UBAP1L (ubiquitin associated protein 1 like): Zeitz-Han retinal dystrophy (OMIM:621558, 5/7); Cone rod dystrophy (ORPHA:1872, frequent)
- UNC119 (unc-119 lipid binding chaperone): Cone rod dystrophy (ORPHA:1872, frequent)
- USH2A (usherin): retinitis pigmentosa 39 (OMIM:613809); Retinitis pigmentosa (ORPHA:791, very frequent)
- VPS13B (vacuolar protein sorting 13 homolog B): Cohen syndrome (OMIM:216550, 11/13)
- ZNF408 (zinc finger protein 408): Retinitis pigmentosa (ORPHA:791, very frequent); retinitis pigmentosa 72 (OMIM:616469, 3/3)
- ZNF513 (zinc finger protein 513): Retinitis pigmentosa (ORPHA:791, very frequent); retinitis pigmentosa 58 (OMIM:613617)

Genes in whose patients this phenotype was looked for and not seen (1):
- RLBP1 : Newfoundland cone-rod dystrophy (OMIM:607476, 0/26)

Phenotype: Spicular pigmentation of the retina
Pigment migration into the retina in a bone-spicule configuration (resembling the nucleated cells within the lacuna of bone).
Identifier: HP:0007737
Synonyms: Bone corpuscle fundus pigmentation; Bone spicule pigmentation of the retina; Fundus with peripheral bony spicules; Retinal bone corpuscle pigmentation; Retinal pigmented bone spicules
Parent terms: is a Pigmentary retinopathy
